Tonsil-L2-Transitional PB
Homo sapiens, Enrichr library Azimuth 2023

Set type: marker genes of a cell type
Resource: https://azimuth.hubmapconsortium.org/

Genes (9):
CKAP4 FKBP11 FOXE3 GMPPB HYOU1 LINC00840 LINC01039 PRDM1 PRRX2-AS1
